Organism: Xenopus tropicalis
Source: Gene Ontology annotations
Aspect: biological process
Evidence codes: IEA electronic annotation

Genes annotated directly (1):
- cemip2 (cell migration inducing hyaluronidase 2): acts upstream of or within, IEA

GO term: positive regulation of vascular endothelial growth factor signaling pathway
Any process that activates or increases the frequency, rate or extent of vascular endothelial growth factor signaling pathway.
Identifier: GO:1900748
Synonyms: activation of vascular endothelial growth factor signalling pathway; activation of VEGF signaling; activation of VEGF-activated signaling pathway; positive regulation of vascular endothelial growth factor signalling pathway; positive regulation of VEGF signaling; positive regulation of VEGF-activated signaling pathway
Parent terms: is a positive regulation of signal transduction; is a regulation of vascular endothelial growth factor signaling pathway
Regulates: positively regulates vascular endothelial growth factor signaling pathway
